Disease: familial adenomatous polyposis 1
Species: Xenopus laevis
Database: Alliance of Genome Resources disease annotations
Description: A familial adenomatous polyposis that is characterized by predisposition to cancer and that has material basis in heterozygous mutation in the APC gene on chromosome 5q22. Affected individuals usually develop hundreds to thousands of adenomatous polyps of the colon and rectum, a small proportion of which will progress to colorectal carcinoma if not surgically treated.
Identifier: DOID:0080409
Synonyms: adenocarcinoma in adenomatous polyposis coli; FAP1
Parent terms: is a familial adenomatous polyposis; is a autosomal dominant disease
Evidence codes: IEA electronic annotation

Associated genes (2):
- apc.L (adenomatous polyposis coli L homeolog): implicated via orthology, IEA based on APC (Hsa)
- apc.S (adenomatous polyposis coli S homeolog): implicated via orthology, IEA based on APC (Hsa)
